Organism: Homo sapiens
Source: Enrichr library GTEx Tissues V8 2023
Set type: genes expressed above or below average in a tissue or tissue sample
Resource: https://gtexportal.org/home/

Up-regulated or higher (96):
EOGT, TAS2R30, PDE4C, MSC, BDNF, WTIP, MYO1D, KCNT2, PKIG, MTMR8, ID4, GEM, OGN, TIPE3, LIMS4, RNF152, FAM180A, PTTG2, TAGLN, C1orf54, ARHGEF39, MTHFD1L, MFGE8, ADAMTS1, FOXC1,
FOXS1, SPARCL1, AEBP1, TM4SF1, ARL4AP5, MGP, MAP3K7CL, NFATC2, PCDHB8, ENAH, PPP1R14A, C11orf96, DNAJB4, PLAC9, TRPC4, LGR6, EPHA3, DUXA, KCNA5, CCL2, FOXC2, IGFBP7, CCDC3, CTAG1B, INHBA,
HAUS7, HMCN1, LTBP1, KALRN, TMEM47, MEGF6, MFAP4, CCDC81, CMKLR1, COL10A1, LTBP2, BAG2, NTF3, SUGCT, TBX2, ECM2, FILIP1L, CRIP1, PDGFA, TBX18, PRELP, RNF180, HEYL, HES4, MKX,
P4HA3, LRRC32, FOXL1, CFH, KCNK15, ASPN, VCAN, SELENOM, PLXDC2, CA5B, PRKG1, SCARF2, CPXM2, ANTXR1, ART4, ST6GALNAC5, NOX4, BGN, COL21A1, FMOD, BLID

Gene list: Artery - Coronary Male 70-79
